positive regulation of endocytosis
Homo sapiens, miEAA, miRPathDB GO Biological process mature

microRNAs (3):
- hsa-miR-21-5p
- hsa-miR-487b-3p
- hsa-miR-9-5p
